Organism: Mus musculus
Source: miEAA, miRWalk GO mature

microRNAs (4):
- mmu-miR-9-5p
- mmu-miR-340-5p
- mmu-miR-362-5p
- mmu-miR-181a-5p

microRNA set: GO0006998 nuclear envelope organization
